Organism: Mus musculus
Source: Enrichr library MGI Mammalian Phenotype 2017
Set type: genes associated with a phenotype

Genes (86):
- Gpc3 (glypican 3)
- Gne (glucosamine (UDP-N-acetyl)-2-epimerase/N-acetylmannosamine kinase)
- Dock1 (dedicator of cytokinesis 1)
- Dvl3 (dishevelled segment polarity protein 3)
- Hoxa13 (homeobox A13)
- Robo1 (roundabout guidance receptor 1)
- Scarb2 (scavenger receptor class B, member 2)
- Ephb4 (Eph receptor B4)
- Aqp2 (aquaporin 2)
- Pax2 (paired box 2)
- Slc2a9 (solute carrier family 2 (facilitated glucose transporter), member 9)
- Upk2 (uroplakin 2)
- Slc12a1 (solute carrier family 12, member 1)
- Upk3a (uroplakin 3A)
- Dcn (decorin)
- Ndst1 (N-deacetylase/N-sulfotransferase (heparan glucosaminyl) 1)
- Lgmn (legumain)
- Slc7a9 (solute carrier family 7 (cationic amino acid transporter, y+ system), member 9)
- Dnm2 (dynamin 2)
- Psap (prosaposin)
- Slc3a1 (solute carrier family 3, member 1)
- Dact1 (dishevelled-binding antagonist of beta-catenin 1)
- Dym (dymeclin)
- Pigv (phosphatidylinositol glycan anchor biosynthesis, class V)
- Porcn (porcupine O-acyltransferase)
- Hivep3 (human immunodeficiency virus type I enhancer binding protein 3)
- Aprt (adenine phosphoribosyl transferase)
- Lamc1 (laminin, gamma 1)
- Bmpr2 (bone morphogenetic protein receptor type 2)
- Cntrl (centriolin)
- Umod (uromodulin)
- Xylt2 (xylosyltransferase II)
- Sgsh (N-sulfoglucosamine sulfohydrolase (sulfamidase))
- Ace (angiotensin I converting enzyme)
- Vamp8 (vesicle-associated membrane protein 8)
- Ret (ret proto-oncogene)
- Aga (aspartylglucosaminidase)
- Nedd4l (neural precursor cell expressed, developmentally down-regulated gene 4-like)
- Neu1 (neuraminidase 1)
- Dnah11 (dynein, axonemal, heavy chain 11)
- Gldc (glycine decarboxylase)
- Kcnj1 (potassium inwardly-rectifying channel, subfamily J, member 1)
- Zbtb14 (zinc finger and BTB domain containing 14)
- Timp3 (tissue inhibitor of metalloproteinase 3)
- Id2 (inhibitor of DNA binding 2)
- Agt (angiotensinogen)
- Tgfb2 (transforming growth factor, beta 2)
- Chrm3 (cholinergic receptor, muscarinic 3, cardiac)
- Lrp2 (low density lipoprotein receptor-related protein 2)
- Dnah5 (dynein, axonemal, heavy chain 5)
- Cldn4 (claudin 4)
- Bmp5 (bone morphogenetic protein 5)
- Dlg1 (discs large MAGUK scaffold protein 1)
- Clmp (CXADR-like membrane protein)
- Chrna3 (cholinergic receptor, nicotinic, alpha polypeptide 3)
- Foxc1 (forkhead box C1)
- Uox (urate oxidase)
- Pdgfra (platelet derived growth factor receptor, alpha polypeptide)
- Slit2 (slit guidance ligand 2)
- Met (met proto-oncogene, receptor tyrosine kinase)
- Agtr2 (angiotensin II receptor, type 2)
- REN
- Bmp4 (bone morphogenetic protein 4)
- Nfia (nuclear factor I/A)
- Wwtr1 (WW domain containing transcription regulator 1)
- Slc41a3 (solute carrier family 41, member 3)
- Bsnd (barttin CLCNK type accessory beta subunit)
- Sptb (spectrin beta, erythrocytic)
- Sestd1 (SEC14 and spectrin domains 1)
- Tshz3 (teashirt zinc finger family member 3)
- Hspa4l (heat shock protein 4 like)
- Crim1 (cysteine rich transmembrane BMP regulator 1)
- Gata2 (GATA binding protein 2)
- Htr3a (5-hydroxytryptamine (serotonin) receptor 3A)
- Impa2 (inositol monophosphatase 2)
- Foxd2 (forkhead box D2)
- Adamts1 (ADAM metallopeptidase with thrombospondin type 1 motif 1)
- Lzts2 (leucine zipper, putative tumor suppressor 2)
- Clec4n (C-type lectin domain family 4, member n)
- Mapk7 (mitogen-activated protein kinase 7)
- Atp6v0a4 (ATPase, H+ transporting, lysosomal V0 subunit A4)
- Cxcr4 (C-X-C motif chemokine receptor 4)
- Fstl1 (follistatin-like 1)
- INS
- Faim2 (Fas apoptotic inhibitory molecule 2)
- Myh11 (myosin, heavy polypeptide 11, smooth muscle)

Gene set: MP:0000519 hydronephrosis
